PMC5148003 F1
Homo sapiens, Enrichr library PFOCR Pathways 2023

Study: PMC5148003
Set type: genes read from a pathway figure of a published paper
Resource: https://pfocr.wikipathways.org/

Genes (13):
- HEY1 (hes related family bHLH transcription factor with YRPW motif 1)
- SMAD2 (SMAD family member 2)
- SMAD3 (SMAD family member 3)
- CDH1 (cadherin 1)
- ZEB1 (zinc finger E-box binding homeobox 1)
- JUN (Jun proto-oncogene, AP-1 transcription factor subunit)
- COL1A1 (collagen type I alpha 1 chain)
- ACTA2 (actin alpha 2, smooth muscle)
- MMP2 (matrix metallopeptidase 2)
- TGFBR1 (transforming growth factor beta receptor 1)
- LEF1 (lymphoid enhancer binding factor 1)
- FOS (Fos proto-oncogene, AP-1 transcription factor subunit)
- TGFBR2 (transforming growth factor beta receptor 2)
